Organism: Schizosaccharomyces pombe
Source: PomBase single-locus phenotype annotations

Genes whose perturbation gives this phenotype (1):
- sts5 (Dis3L2-like 3'-5'-exoribonuclease): sts5-7 (unknown, Not assayed or wild type, microscopy) PMID:8886983

Further genes annotated to more specific terms (1):
- its3 (1-phosphatidylinositol-4-phosphate 5-kinase)

Phenotype: abnormal establishment or maintenance of actin cytoskeleton polarity during vegetative growth
A cellular process phenotype observed in the vegetative growth phase of the life cycle in which the establishment or maintenance of actin cytoskeleton polarity is abnormal.
Identifier: FYPO:0000198
Parent terms: is a abnormal vegetative cell polarity; is a abnormal actin cytoskeleton organization during vegetative growth
Child terms with annotated genes: abolished establishment or maintenance of actin cytoskeleton polarity during vegetative growth (1)
